Organism: Gallus gallus
Source: Gene Ontology annotations
Aspect: molecular function
Evidence codes: IBA biological aspect of ancestor; IEA electronic annotation

Genes annotated directly (1):
- PIGL (phosphatidylinositol glycan anchor biosynthesis class L): enables, IEA; IBA

GO term: N-acetylglucosaminylphosphatidylinositol deacetylase activity
Catalysis of the reaction: N-acetyl-D-glucosaminylphosphatidylinositol + H2O = D-glucosaminylphosphatidylinositol + acetate. This reaction is the second step of the biosynthesis of glycosylphosphatidylinositol (GPI), used to anchor various eukaryotic proteins to the cell-surface membrane.
Identifier: GO:0000225
Parent terms: is a hydrolase activity, acting on carbon-nitrogen (but not peptide) bonds, in linear amides; is a deacetylase activity
